# mucociliary clearance

Organism: Macaca mulatta
Source: Gene Ontology annotations
Aspect: biological process
Evidence codes: IEA electronic annotation

The respiratory system process driven by motile cilia on epithelial cells of the respiratory tract by which mucus and associated inhaled particles and pathogens trapped within it are moved out of the airways.

Genes annotated directly (1):
- ODAD4 (outer dynein arm docking complex subunit 4): involved in, IEA

Identifier: GO:0120197
Synonyms: mucociliary transport
Parent terms: is a respiratory system process; is a epithelial cilium movement involved in extracellular fluid movement
